# commissural pretectal domain

Organism: Mus musculus
Source: Enrichr library Allen Brain Atlas
Set type: genes expressed above or below the brain average in a brain structure
Resource: http://www.brain-map.org/

Up-regulated or higher (301):
Abcc4, Acss1, Adamts3, Adgrv1, Adra2b, Agxt2, Aldh5a1, Ang, Ankrd44, Anxa10, Anxa2, Apold1, Arsj, Axin2, Bbs10, Bcl10, Bcl11b, Bpifa3, Btbd16, Btn2a2, C11ORF88, C11ORF95, C19ORF18, C1ORF189, C1ql2,
C20ORF96, C2ORF61, C2ORF81, C4ORF46, C4ORF47, C9ORF9, Cachd1, Carmil1, Ca3, CCDC169-SOHLH2, Ccdc17, Ccdc51, Ccl25, Ccnl1, Cd83, Cdc23, Cdc7, Cdh24, Cdhr4, Cfap52, Cfh, Chordc1, Chrna3, Ciita, Clp1,
Clvs2, Cnmd, Col15a1, Col16a1, Colec10, Crebzf, Crlf1, Cry1, Cxcl5, Cxxc1, Cygb, Cyp7b1, D5Ertd579e, Dcaf13, Dcps, Dctn4, Ddx4, Ddx41, Dgka, Dip2c, Dnaaf19, Dpp4, Drd3, Dsg4, Dsp,
Efcab7, Efhc1, Elp1, Enkur, Epha7, Esrrb, F2rl2, Fbxo25, Fcrl1, Ffar3, Fsip1, Fxyd3, Fyco1, Gjd3, Glis3, Gpbp1, Gpc4, Gpr55, Grin2d, Gstcd, Gtsf1, H2ac15, Hipk1, Hp, Htatsf1,
Htr4, Ift122, Igbp1, Il10, Inmt, Iqgap2, Irf6, Itga4, Kcnh8, Kdm4c, Kif13a, Klf13, Klhl8, Klrb1, Krt5, Krt81, Krtdap, Laptm5, Lct, Lefty2, Lingo2, Lrp6, Lrr1, Lrrc3b, Lrrtm4,
Lsg1, Lyst, Mas1, Mbd3, Mcm6, Mettl15, Mfsd1, Mib2, Musk, Myo15a, Myo1h, Myom1, Mzt1, Naglu, Nell1, Nfkb2, Nlrc5, Nova1, Npr2, Nr0b1, Nr2e3, Nrip2, Nsun7, Nudt13, Nxt2,
Odad2, Oplah, Or10a2, Or14j1, Or1j1, Id3, Or2b11, Or6n1, Otx2, Pax3, Pcgf5, Pcgf6, Pdcd1lg2, Pde6c, Pds5a, Pef1, Pelp1, Phip, Pigh, Pigl, Pitx2, Pkia, Pkib, Plb1, Plcb2,
Plcl1, Plekhb1, Ppie, Ppp1r11, Ppp1r3b, Prdm5, Prdx6, Prox1, Prss45, Psd4, Ralgapa2, Ranbp6, Rasl10a, Rassf1, REG1B, Rere, Rfwd3, Rfx6, Rfx7, Rhbg, Riiad1, Ripk4, Rln1, Rnase11, Rnf141,
Rpl27, Rras2, Rsad2, Rwdd3, Rxrg, Serinc4, Serpini2, She, Shprh, Sipa1l2, Sipa1l3, Slc13a2, Slc15a4, Slc24a1, Slc25a18, Slc25a34, Slc25a42, Slc25a43, Slc39a11, Slc4a7, Slc5a12, Slc66a2, Slc67a1, Slc6a12, Slc7a11,
Slco4c1, Smarca5, Smoc2, Snapc2, Sp1, Spag8, Spdef, Spef2, Spin4, Spink1, Spink8, Spo11, Spp2, Srek1, St18, St3gal6, Stk32b, Stxbp6, Suclg2, Sys1, Tab2, Taf4b, Tanc1, Tbc1d21, Tbc1d22a,
Tbx22, Tcf7l2, Tdo2, Tex13b, Tlcd2, Tlr9, Tm4sf1, Tmprss3, Tnf, Tnfsf8, Trim55, Trim8, Trit1, Trpc6, Trpm1, Tst, Ttc16, Ttc4, Ttll10, Ttn, Ttpa, Ubqln2, Ubqlnl, Ugdh, Ush2a,
Vamp4, Vgll2, Vps13c, Vps45, Vwa3a, Vwa3b, Vwf, Wipf2, Wipi1, Wwtr1, Ybey, Zbbx, Zbtb10, Zbtb20, Zfp467, Zfp689, Zfpm2, Zkscan17, ZNF175, ZNF205, ZNF226, ZNF23, ZNF566, ZNF606, ZNF726,
ZNF799

Down-regulated or lower (300):
Abcd4, Abhd2, Acads, Actn4, Adam19, Adh7, Adm, Agbl2, Akap6, Aldh1l2, Alkbh1, Alpk2, Ankrd35, Anxa7, Ap1ar, Aplf, Apoc2, Arf6, Arhgap1, Arhgap25, Armc8, Art3, Art4, Aspdh, Atp6v1b1,
Rad54l, B3gnt8, Bag2, Bcat2, Bcl7c, Bcorl1, Bid, Brd3, Btla, C10ORF10, C15ORF57, C16ORF92, C17ORF70, C19ORF10, C1ORF85, C21ORF59, C3ORF38, C9ORF131, Cacng4, Cant1, Cask, Cavin2, Ccdc54, Ccdc70, Ccdc8,
Ccdc83, Ccl2, Cd72, Cd8b1, Cdc34, Cdca7, Cdyl2, Cenph, Cep152, Cetn2, Cfap263, Cfap68, Chmp1a, Chrm4, Cnr2, Cntd1, Col24a1, Col9a1, Coq10b, Cpap, Creb3l3, Crh, Crhr2, Crybb1, Csnk2b,
Ctnnd2, Cxcl16, Dcaf10, Dhcr7, Dhh, Dhrs11, Dhrs7, Dhx34, Dlx1, Dlx2, Crp, Dnajb4, Dnd1, Dnmbp, Gpt, Dpep3, Dpf2, Duoxa1, Eda2r, Efna5, Eloc, Eps8l3, Erlin2, Exosc6, F2,
Fabp5, Fam124a, Fam149b, Fam162a, Fbxo8, Fdft1, Fgd2, Fgf6, Fuca2, Furin, Gab2, Gabra6, Gadd45b, Galnt11, Gask1a, Gba1, Gcnt1, Gls, Gpr176, Gpr45, Gtf2h2, Gtf2h4, Guca1b, Ppox, HIST1H2BI,
Hivep3, Homer2, Hoxa3, Hpcal1, Hpgds, Hspa14, Hyal3, Igf2bp3, Ikzf3, Il2rb, Impg2, Ipo13, Jaml, Kcne2, Kcnk13, Krt23, Krtcap2, Larp1, Lck, Lcmt1, Ldhd, Lias, Lmx1b, Lrrc14, Lrrc8a,
Lrriq1, Map3k11, Mapre1, Mcrs1, Mdc1, Med23, Med31, Med4, Mep1a, Mepe, Mgat2, Mrgpre, Mrps12, Mrps18b, Mrps23, MS4A6A, Msgn1, Msh4, Msln, Mucl3, Myh4, Myo1c, Nab2, Nagk, Ndst1,
Negr1, Nfu1, Niban1, Nipsnap3a, Nlrp10, Nog, Nras, Nsmce1, Nsun5, Ntsr1, Nuak1, Nucb2, Nuf2, Odf2l, Osgin1, Otol1, P4ha2, Pafah2, Paics, Panx1, Pag1, Parp14, Pcmtd1, Pctp, Pcyt1b,
Pdcl, Pex5, Pgd, Phpt1, Pigk, Pkp3, Pla2g2c, Plbd1, Pou2f1, Ppp1r3g, Prdx4, Prkci, Psen1, Ptch1, Ptgr2, Rab22a, Rab3b, Rassf7, Rbm19, Retreg1, Rfc3, Rgs11, Rnf115, Rnf139, Rnf222,
Rnpepl1, Romo1, Rundc1, S100a10, S100a9, Saa1, Sbsn, Scn4a, Scrn2, Sdcbp2, Sdf2l1, Sh3bp5l, Sirt5, Slamf7, Slc26a8, Slc33a1, Slc41a3, Slc45a2, Slc68a1, Smpd1, Snrnp25, Snrnp27, Snx8, Spata20, Spryd4,
Sptlc1, Srbd1, Stn1, Sytl5, Tbck, Tbxas1, Tcta, Tead4, Terf1, Tex22, Tex261, Timd4, Tipin, Tlr8, Tm6sf1, Tmem117, Tmem143, Tmem240, Tmem97, Tnfrsf8, Tnn, Tox3, Lcp1, Trh, Trim27,
Tsen34, Tssk3, Ttll12, Tusc2, Tut1, Txn1, Ube2a, Uggt2, Unc119b, Uso1, Vill, Vpreb3, Vps72, Xirp1, Yap1, Zc3hc1, Zcchc4, Zdhhc13, Zfp112, Zfp202, Zfp42, Zfp750, ZNF208, ZNF764, Zranb3
